Usher syndrome type 3
Drosophila melanogaster, Alliance of Genome Resources disease annotations

An Usher syndrome characterized by progressive hearing loss typically beginning in late childhood, variable vestibular dysfunction and onset of retinitis pigmentosa by the second decade of life.

Identifier: DOID:0110828
Synonyms: USH3; Usher Syndrome, Type III
Parent terms: is a Usher syndrome
Child terms with annotated genes: Usher syndrome type 3A (1); Usher syndrome type 3B (1)
Evidence codes: IEA electronic annotation

Associated genes (1):
- CG1103 (uncharacterized protein): implicated via orthology, IEA based on Clrn1 (Mmu)

Further genes annotated to more specific terms (1):
- HisRS (Histidyl-tRNA synthetase)
